Organism: Saccharomyces cerevisiae S288C
Source: Gene Ontology annotations
Aspect: biological process
Evidence codes: IEA electronic annotation

Genes annotated directly (1):
- YMC2 (organic acid transporter): involved in, IEA

Further genes annotated to more specific terms (2):
- HEM25 (Hem25p)
- YMC1 (organic acid transporter)

GO term: glycine transport
The directed movement of glycine, aminoethanoic acid, into, out of or within a cell, or between cells, by means of some agent such as a transporter or pore.
Identifier: GO:0015816
Parent terms: is a neutral amino acid transport; is a carboxylic acid transport; is a nitrogen compound transport
Child terms with annotated genes: glycine import into mitochondrion (2)
